# leukotriene-C4 synthase activity

Organism: Rattus norvegicus
Source: Gene Ontology annotations
Aspect: molecular function
Evidence codes: EXP inferred from experiment; IBA biological aspect of ancestor; IDA direct assay; IEA electronic annotation; ISO sequence orthology; ISS sequence or structural similarity

Catalysis of the reaction: leukotriene C(4) = glutathione + leukotriene A(4).

Genes annotated directly (6):
- Ltc4s (leukotriene C4 synthase): enables, EXP PMID:12445492; IDA PMID:18440824; IEA; IBA; 1 more
- Mgst2 (microsomal glutathione S-transferase 2): enables, IDA PMID:14637132; IEA; IBA; ISO
- Mgst3 (microsomal glutathione S-transferase 3): enables, IEA; ISO
- Mgst3l1 (microsomal glutathione S-transferase 3 like 1): enables, IEA
- Gstm4 (glutathione S-transferase mu 4): enables, IEA; ISS; ISO
- Alox5ap (arachidonate 5-lipoxygenase activating protein): enables, IBA

Identifier: GO:0004464
Parent terms: is a carbon-sulfur lyase activity
